3'(2'),5'-bisphosphate nucleotidase activity
Sus scrofa, Gene Ontology annotations

Catalysis of the reaction: adenosine 3',5'-bisphosphate + H2O = adenosine 5'-phosphate + phosphate.

Identifier: GO:0008441
Synonyms: 3'(2'),5' bisphosphate nucleotidase activity
Parent terms: is a nucleotidase activity
Aspect: molecular function
Evidence codes: IBA biological aspect of ancestor; IEA electronic annotation; ISS sequence or structural similarity

Genes annotated directly (2):
- BPNT1 (3'(2'), 5'-bisphosphate nucleotidase 1): enables, IEA; IBA
- BPNT2 (3'(2'), 5'-bisphosphate nucleotidase 2): enables, IEA; ISS
